# Lateral_root

Organism: Homo sapiens
Source: Enrichr library Jensen TISSUES
Set type: genes or proteins expressed in a tissue or cell type
Resource: http://tissues.jensenlab.org/

Genes (22):
- ARL14 (ARF like GTPase 14)
- ATN1 (atrophin 1)
- BIN2 (bridging integrator 2)
- CDC42EP5 (CDC42 effector protein 5)
- DDA1 (DET1 and DDB1 associated 1)
- FAM107A (family with sequence similarity 107 member A)
- GPSM2 (G protein signaling modulator 2)
- GPX8 (glutathione peroxidase 8 (putative))
- GUSB (glucuronidase beta)
- LARS1 (leucyl-tRNA synthetase 1)
- LSM4 (LSM4 homolog, U6 small nuclear RNA and mRNA degradation associated)
- MIR5090 (microRNA 5090)
- NIN (ninein)
- SAMD5 (sterile alpha motif domain containing 5)
- SLC15A4 (solute carrier family 15 member 4)
- SLC39A12 (solute carrier family 39 member 12)
- SYMPK (symplekin scaffold protein)
- TERF1 (telomeric repeat binding factor 1)
- TNFRSF10B (TNF receptor superfamily member 10b)
- TXK (TXK tyrosine kinase)
- ZBTB25 (zinc finger and BTB domain containing 25)
- ZNF830 (zinc finger protein 830)
